Organism: Mus musculus
Source: Gene Ontology annotations
Aspect: cellular component
Evidence codes: IBA biological aspect of ancestor; IEA electronic annotation; ISO sequence orthology

Genes annotated directly (2):
- Timeless (timeless circadian clock 1): part of, IBA; IEA; ISO
- Tipin (timeless interacting protein): part of, IBA; IEA; ISO

GO term: replication fork protection complex
A heterotrimeric replication-pausing complex conserved in eukaryotes and associated with the replication fork; the complex stabilizes stalled replication forks and is thought to be involved in coordinating leading- and lagging-strand synthesis and in replication checkpoint signaling. Required for maximal fork speed both in vivo and in vitro.
Identifier: GO:0031298
Synonyms: fork pausing complex; FPC
Parent terms: is a nuclear protein-containing complex; part of nuclear replication fork
